# CNS surface glial cell

Organism: Drosophila melanogaster
Source: Alliance of Genome Resources curated wild-type expression

A glial cell that is part of (either layer of) the perineurium at the surface of the central nervous system.

Genes expressed here (20):
- per (period): (adult stage, in situ reporter) PMID:10842219; (adult stage, immunohistochemistry) PMID:10842219
- Ip6k (Inositol hexakisphosphate kinase): (third instar larval stage, in situ reporter)
- fzr (fizzy-related): (third instar larval stage, in situ reporter) PMID:18430931; (third instar larval stage, immunohistochemistry) PMID:18430931
- CG44247 (uncharacterized protein): (third instar larval stage, in situ reporter) PMID:31690598
- tou (toutatis): (third instar larval stage, in situ reporter)
- MFS3 (Major Facilitator Superfamily Transporter 3): (embryonic stage 16, RNA in situ) PMID:18255354
- Moe (Moesin): (larval stage, in situ reporter) PMID:20659588
- Mmp2 (Matrix metalloproteinase 2): (third instar larval stage, in situ reporter) PMID:31690598
- moody (moody): (embryonic stage 15, RNA in situ) PMID:18296030; (embryonic stage 13, RNA in situ) PMID:18296030; 2 more
- gcm (glial cells missing): (embryonic stage 17, in situ reporter) PMID:10603342; (embryonic stage 13, in situ reporter) PMID:10603342; 5 more
- Sdr (Secreted decoy of InR): (third instar larval stage, in situ reporter) PMID:23307869
- Pura (Puratrophin-1-like): (third instar larval stage, in situ reporter) PMID:31690598
- schlank (schlank): (embryonic stage 13, immunohistochemistry) PMID:21907829; (embryonic stage 15, immunohistochemistry) PMID:21907829; 1 more
- Roc2 (Regulator of cullins 2): (third instar larval stage, in situ reporter)
- tim (timeless): (adult stage, in situ reporter) PMID:10842219; (adult stage, immunohistochemistry) PMID:10842219
- IP3K2 (Inositol 1,4,5-triphosphate kinase 2): (third instar larval stage, in situ reporter) PMID:31690598
- DIP-epsilon (Dpr-interacting protein epsilon): (third instar larval stage, in situ reporter) PMID:31690598
- svp (seven up): (embryonic stage 14, in situ reporter) PMID:18296030; (embryonic stage 13, in situ reporter) PMID:18296030; 2 more
- loco (locomotion defects): (third instar larval stage, immunohistochemistry) PMID:18430931
- SNF4Agamma (SNF4/AMP-activated protein kinase gamma subunit): (third instar larval stage, in situ reporter) PMID:31690598

Further genes annotated to more specific terms (140):
Ald1 en CG4829 gce how M1BP Inx2 CG6225 CG13912 mir-8 Vmat repo Slbp prc yki Dll btd Tsp42Ed CG3036 E2f1 dlp Ncc69 mira Gabat RnrL
Ilp2 CG6693 wrapper NimC4 RanGAP salm MFS14 Klp67A scra SPARC Bub3 hkb klu pros for Indy mars CG10702 pav Bsg timeout lig vkg Lac SP555
ase ct CG8142 bero CG11426 Rrp1 dnk CG9135 Oda asf1 CG5080 pain CG12702 Ibf2 insv Cont Cdk1 ImpL2 Gli Galphai Mes2 CG6126 Vha55 PCNA CG11164
fz3 SMC2 CycB3 Nagk ncd CG4854 Tret1-1 pita Oatp58Dc CG2310 geminin dUTPase Orc2 fabp CASK Ntan1 pnt Hsp27 ftz CycE Dr Agps Ran zfh1 CG11902
Klp61F spin gb Mdr65 CG10444 rb CG8036 zyd WRNexo lama RnrS Ipo9 Rcc1 Nrg cas CG14042 Ilk fzy mirr gcm2 Eaat1 sws apt Dg Orc5
Mcm5 H15 neur RhoGEF4 daw asp CG11670 PolD1 Nrx-IV PyK wg Manf nrv2 hry CG3168

Identifier: FBbt:00001252
Synonyms: CNS glial cell of perineurium; CNS surface associated glial cell
Parent terms: is a CNS glial cell; is a surface glial cell
Child terms with annotated genes: larval channel glial cell (25); embryonic central brain surface glial cell (72); CNS perineurial glial cell (26); CNS subperineurial glial cell (48); adult brain surface glial cell (28); embryonic/larval eye disc marginal glial cell (2)
